GO term: beta-ketodecanoyl-[acyl-carrier-protein] synthase activity
Species: Pseudomonas aeruginosa PAO1
Database: Gene Ontology annotations
Description: Catalysis of the reaction: octanoyl-CoA + H+ + malonyl-[ACP] = 3-oxodecanoyl-[ACP] + CO2 + CoA.
Identifier: GO:0061990
Parent terms: is a acyltransferase activity, transferring groups other than amino-acyl groups
Aspect: molecular function
Evidence codes: IEA electronic annotation; IMP mutant phenotype

Genes annotated directly (1):
- PA3286 (3-oxoacyl-ACP synthase): enables, IMP PMID:22753057; IEA
